GO term: negative regulation of androgen biosynthetic process
Species: Macaca mulatta
Database: Gene Ontology annotations
Description: Any process that stops, prevents, or reduces the frequency, rate or extent of androgen biosynthetic process.
Identifier: GO:2000180
Synonyms: negative regulation of androgen anabolism; negative regulation of androgen biosynthesis; negative regulation of androgen formation; negative regulation of androgen synthesis
Parent terms: is a negative regulation of steroid biosynthetic process; is a negative regulation of hormone biosynthetic process
Regulates: negatively regulates androgen biosynthetic process
Aspect: biological process
Evidence codes: IEA electronic annotation

Genes annotated directly (1):
- WNT4 (Wnt family member 4): involved in, IEA
